Organism: Homo sapiens
Source: Harmonizome dataset GO Cellular Component Annotations 2023
Set type: cellular component
Association: gene-cellular component associations from curated gene annotations
Measurement: association by literature curation

Genes (30):
ACTB, ACTL6A, ACTL6B, ARID1A, ARID1B, ARID2, BCL11A, BCL11B, BCL7A, BCL7B, BCL7C, BICRA, BICRAL, BRD9, DPF2, DPF3, NCR1, PBRM1, PHF10, RB1, SMARCA2, SMARCA4, SMARCB1, SMARCC1, SMARCC2,
SMARCD1, SMARCD2, SMARCD3, SMARCE1, SS18

Set: SWI/SNF complex
A SWI/SNF-type complex that contains nine or more proteins, including both conserved (core) and nonconserved components; the Swi2/Snf2 ATPase is one of the core components. (Gene Ontology, GO_0016514)
Link: http://amigo.geneontology.org/amigo/term/GO:0016514
